alveolar echinococcosis
Drosophila melanogaster, Alliance of Genome Resources disease annotations

An echinococcosis that is caused by the larvae of Echinococcus multilocularis affecting the liver as a slow growing, destructive tumor, with abdominal pain, biliary obstruction, and occasionally metastatic lesions into the lungs and brain.

Identifier: DOID:12148
Synonyms: alveolococcosis; multilocular hydatid; small fox tapeworm
Parent terms: is a echinococcosis; is a liver disease; is a lung disease; is a Hepatic Echinococcosis; is a brain disease
Evidence codes: IEA electronic annotation

Associated genes (3):
- Tl (Toll): marker via orthology, IEA based on TLR2 (Hsa)
- Tehao (tehao): marker via orthology, IEA based on TLR2 (Hsa)
- Toll-9 (Toll-9): marker via orthology, IEA based on TLR2 (Hsa)
